# Abnormal oral glucose tolerance

Organism: Homo sapiens
Source: Human Phenotype Ontology gene annotations

An abnormal resistance to glucose, i.e., a reduction in the ability to maintain glucose levels in the blood stream within normal limits following oral administration of glucose.

Genes with this phenotype in their diseases (15):
- ABCC8 (ATP binding cassette subfamily C member 8): MODY (ORPHA:552, frequent)
- APPL1 (adaptor protein, phosphotyrosine interacting with PH domain and leucine zipper 1): MODY (ORPHA:552, frequent)
- BLK (BLK proto-oncogene, Src family tyrosine kinase): MODY (ORPHA:552, frequent)
- CEL (carboxyl ester lipase): MODY (ORPHA:552, frequent)
- GCK (glucokinase): MODY (ORPHA:552, frequent)
- HNF1A (HNF1 homeobox A): MODY (ORPHA:552, frequent)
- HNF4A (hepatocyte nuclear factor 4 alpha): MODY (ORPHA:552, frequent)
- INS (insulin): MODY (ORPHA:552, frequent)
- KCNJ11 (potassium inwardly rectifying channel subfamily J member 11): MODY (ORPHA:552, frequent); Autosomal dominant hyperinsulinism due to Kir6.2 deficiency (ORPHA:276580, frequent)
- KLF11 (KLF transcription factor 11): MODY (ORPHA:552, frequent)
- NEUROD1 (neuronal differentiation 1): MODY (ORPHA:552, frequent)
- PAX4 (paired box 4): MODY (ORPHA:552, frequent)
- PDX1 (pancreatic and duodenal homeobox 1): MODY (ORPHA:552, frequent)
- SLC5A1 (solute carrier family 5 member 1): glucose-galactose malabsorption (OMIM:606824)
- SLC5A2 (solute carrier family 5 member 2): Familial renal glucosuria (ORPHA:69076)

Identifier: HP:0004924
Synonyms: Abnormal glucose oral tolerance test
Parent terms: is a Impaired glucose tolerance
